# PMC6235774 F1

Organism: Homo sapiens
Source: Enrichr library PFOCR Pathways 2023
Set type: genes read from a pathway figure of a published paper
Resource: https://pfocr.wikipathways.org/

Genes (14):
TEC, CRK, PRKCE, KRAS, CTTN, MPL, IRS2, THPO, PRKCA, PRKACA, BRAF, HRAS, PRKCD, MTOR

Study: PMC6235774
